# negative regulation of viral genome replication (GO:0045071)

Organism: Mus musculus
Source: miEAA, GO Annotations indirect mature

microRNAs (91):
mmu-let-7b-5p, mmu-miR-1187, mmu-miR-1192, mmu-miR-1197-3p, mmu-miR-1198-5p, mmu-miR-1199-5p, mmu-miR-124-3p, mmu-miR-125b-5p, mmu-miR-129-5p, mmu-miR-133a-5p, mmu-miR-136-5p, mmu-miR-146a-5p, mmu-miR-146b-5p, mmu-miR-149-5p, mmu-miR-15a-5p, mmu-miR-17-5p, mmu-miR-181a-5p, mmu-miR-185-5p, mmu-miR-186-5p, mmu-miR-1894-5p, mmu-miR-1896, mmu-miR-1897-3p, mmu-miR-1930-5p, mmu-miR-1931, mmu-miR-194-5p,
mmu-miR-1943-5p, mmu-miR-19a-3p, mmu-miR-19b-3p, mmu-miR-1b-5p, mmu-miR-205-5p, mmu-miR-216b-5p, mmu-miR-296-3p, mmu-miR-297b-3p, mmu-miR-298-5p, mmu-miR-301b-3p, mmu-miR-3086-3p, mmu-miR-3108-5p, mmu-miR-329-3p, mmu-miR-335-3p, mmu-miR-343, mmu-miR-3473a, mmu-miR-3473c, mmu-miR-34b-5p, mmu-miR-351-5p, mmu-miR-362-3p, mmu-miR-362-5p, mmu-miR-369-5p, mmu-miR-455-3p, mmu-miR-466a-3p, mmu-miR-466a-5p,
mmu-miR-466d-3p, mmu-miR-466d-5p, mmu-miR-466e-3p, mmu-miR-466e-5p, mmu-miR-466f, mmu-miR-466f-3p, mmu-miR-466f-5p, mmu-miR-466g, mmu-miR-466h-5p, mmu-miR-466i-3p, mmu-miR-466i-5p, mmu-miR-466j, mmu-miR-466k, mmu-miR-466l-5p, mmu-miR-466m-3p, mmu-miR-466m-5p, mmu-miR-466n-3p, mmu-miR-466n-5p, mmu-miR-466o-3p, mmu-miR-466p-5p, mmu-miR-466q, mmu-miR-467f, mmu-miR-467g, mmu-miR-495-3p, mmu-miR-5098,
mmu-miR-5101, mmu-miR-511-3p, mmu-miR-5116, mmu-miR-5128, mmu-miR-541-5p, mmu-miR-574-5p, mmu-miR-667-3p, mmu-miR-669d-5p, mmu-miR-669f-3p, mmu-miR-669m-5p, mmu-miR-679-3p, mmu-miR-712-5p, mmu-miR-741-3p, mmu-miR-758-3p, mmu-miR-760-5p, mmu-miR-882
